angiogenesis involved in wound healing (GO:0060055)
Mus musculus, miEAA, GO Annotations indirect mature

microRNAs (11):
- mmu-miR-9-5p
- mmu-miR-3071-5p
- mmu-miR-758-3p
- mmu-miR-29a-3p
- mmu-miR-223-3p
- mmu-miR-7b-5p
- mmu-miR-190a-5p
- mmu-miR-124-3p
- mmu-miR-19b-3p
- mmu-miR-15a-5p
- mmu-miR-301b-3p
